GO term: regulation of protein lipidation
Species: Gallus gallus
Database: Gene Ontology annotations
Description: Any process that modulates the frequency, rate or extent of protein lipidation.
Identifier: GO:1903059
Synonyms: regulation of lipid:protein modification; regulation of protein amino acid lipidation
Parent terms: is a regulation of macromolecule biosynthetic process; is a regulation of protein modification process; is a regulation of lipoprotein metabolic process
Regulates: regulates protein lipidation
Aspect: biological process
Evidence codes: ISS sequence or structural similarity

Genes annotated directly (1):
- RABL3 (RAB, member of RAS oncogene family like 3): involved in, ISS
